Relations of Homo sapiens TRPC4AP in MSigDB transcription factor motif sets, through Pathway Commons

TRPC4AP has its expression controlled by ELK1; ETS1; ETS2; FOXA1; HIF1A; LEF1; MAX; MYC; SP1; STAT4; STAT5A; XBP1.